Organism: Mus musculus
Source: miEAA, GO Annotations indirect mature

microRNAs (8):
mmu-miR-124-3p, mmu-miR-124-5p, mmu-miR-145a-5p, mmu-miR-202-3p, mmu-miR-202-5p, mmu-miR-343, mmu-miR-3473c, mmu-miR-712-5p

microRNA set: epithelial cell proliferation involved in prostatic bud elongation (GO:0060517)
